Organism: Mus musculus (genes given as human orthologs)
Source: Harmonizome dataset Allen Brain Atlas Adult Mouse Brain Tissue Gene Expression Profiles
Set type: tissue
Association: gene-tissue associations by differential expression of gene across tissues
Measurement: gene expression by in situ hybridization

High expression (892):
CABYR POP7 OLIG3 IFT22 SRP68 MINDY1 CETN2 ZNF597 ZDHHC21 PRR9 SRP54 ARMCX5 GGCT XPNPEP2 PAQR8 DDB2 KISS1 TAF11 LY6G6D SPN SLC35B3 FBXO17 SIGLEC8 TRAF3 CUL4A
PTGDR2 MCM9 ACACA ALX1 TEAD4 USP49 PAPSS2 CS SAMD15 DDX11 MRPL30 OR2C1 PRODH2 PRRG4 UCP3 THADA HILPDA CYB5B POPDC2 IRGQ DMRTA1 SUPT16H YJU2B SYCE2 PFKFB1
TNNI3K C16orf78 FAM170B GREB1L TMC4 AWAT1 BCAS3 KLF6 KLHL25 COLEC11 ONECUT2 EMD RNF6 DIS3L AQP11 UBE2W NODAL PUS3 NMRK1 KRT35 WWP1 CASP8AP2 DSC2 ZNF112 PLEKHM1
KCNRG GTF3A DDX27 BCL2L1 TEX28 SMCO2 PCNX3 PPY SPON2 LCN9 RHAG RBM19 ZNF665 APBB3 ZBTB42 ACTR5 TAOK2 UMODL1 GEMIN5 CHCHD2 KCNMB2 TAF1B IRGM RUVBL1 DMTF1
SERAC1 PHYKPL YTHDC2 SLC1A7 IL10RA ADAMTS17 PKD2L1 TBX21 PGCKA1 STX17 CCDC8 GRAMD2B CCDC66 METTL9 TMEM192 KAT5 CCDC110 SLC27A2 HPX IL12RB1 TADA2B C10orf62 MTOR RNF7 MAP4K5
RCL1 MSMO1 IRAK1BP1 FGFBP3 ZCCHC17 NPVF SPTSSA ATP5IF1 AARD LRP2 CSNK1G2 WNT4 ZFP3 RBBP5 TRPV1 HELZ ZNF208 MED18 FAM174A NACC1 GSX2 TBATA HMGB4 FFAR4 PARPBP
HMX3 IFNGR1 KPLCE GALNT1 ELAPOR2 MGAT4B ATP6V1A HOGA1 SPRYD4 SH3RF3 ACTB ENGASE SUFU NKPD1 HSPA12B C12orf43 B4GALNT2 EGF SEMA4F BCAR1 H3C8 TCF19 SLIRP MOK C18orf32
SCTR PPP1R27 NDST2 EIF2S3 TJP3 SNRPN TAAR2 BPIFA3 TMEM169 PRKAA1 NEGR1 DIP2C TNNT2 PLEKHS1 KLB CMSS1 PRSS35 RNF222 MSGN1 CNDP1 WDR89 AGR2 RRAS TRDMT1 APOB
GBP2 GPHB5 GALNTL5 ABHD10 IFNG PNPO KCP AKT1S1 FOXF1 QPRT TARM1 CCNDBP1 ERVFRD-1 ST8SIA4 TAS2R38 UBE3C CABP4 EMC10 PRAF2 PHOX2A GIMAP8 CKAP2L AP1G1 STK38L MAD1L1
COA4 NEK3 FBXL17 KARS1 EMILIN3 BBC3 FUT4 ELF4 METTL26 KIF26B SLC10A5 CSK PGC DNAJC5B MUL1 USP40 MAP1LC3A FGGY SNCG TWNK CYP7A1 CIB3 DIO1 HEMK2 PRORP
SCN10A LTA4H NUS1 PLSCR5 GORASP2 CCT8 STX18 TRAF7 DEPDC7 NDUFAF1 MAP2 MAPK11 LRR1 DERL3 SCPEP1 HSPB6 DPEP3 DCAF8 FAM209B TBX15 GAB1 TTC34 UBE2E2 ZNF654 OR2T6
ETV3 GPR139 RANBP3 COG6 C8orf74 RAB29 RASGRP3 CPTP RAB13 TAS2R4 MUS81 TMEM62 FBXW2 SUDS3 CDC50B FASTKD3 LIN9 DDR1 LMOD2 SLURP1 IKBKG PDCD2 KLHDC10 PIP4P2 SYCP3
BPHL WBP2NL GPX2 CCDC34 HNRNPR BEND3 PIK3CA SLC24A4 SLU7 UCK1 ALDH1A3 PEX11A SLC35F2 ANKLE1 NUDT22 TEX30 IHO1 VCPKMT NDUFAF2 CLSPN STMN3 DNASE1 BICC1 GNG11 RBM4B
PHF20 SNX19 NKIRAS1 AURKB JKAMP EBP AXIN1 DSE MIF WDR1 TIE1 GBX2 CLK2 SAE1 YPEL5 CHM PDE8A AICDA PLA1A MCM8 STIP1 CCM2 WNT2B CDA LVRN
PLAC8 MLXIP RNF224 INTS11 CYP2U1 EPPK1 EMP2 MYRFL GPR183 NAA60 BIN3 OR13A1 NDUFA8 TYR TMEM250 OR10V1 CDK5RAP1 RTL5 CEP164 ALG2 LRRC8C HMCES BCAP31 SCN7A IQCH
TMX2 PPP2R3C BYSL SLC35F6 MC3R OR1D2 KIAA2013 MTMR7 WDR81 KCNA3 HMX1 MARCHF10 SPINT4 SPATA32 VPS29 EXOSC1 FAM217A FIG4 PSME3 OTOP1 PCLAF PTDSS1 FARSB TSHB PSMB2
SLC23A3 ATP6V0B SLC25A11 MID1 CLEC14A FAM163A ISCA2 CLASP1 DDX60 CRBN MAP3K20 RTN4IP1 PATL2 MOSPD3 BEAN1 NUDT18 IRAK3 LOC100505478 THUMPD2 JAK3 DNAH9 C2orf81 DCK RTRAF UTS2B
MAST4 APOO CEBPG CLPTM1 SLC39A9 EIF4EBP3 SHE VDAC1 FBXO3 CYP4F2 EPB41L3 TTBK1 TAAR5 POLR1C CCNH TNF PRRX2 SLC9A6 WDR70 C3orf38 STAT1 PARVB CEP170B SH3PXD2A SNN
TMEM171 GUCY1A2 DPYSL4 C8orf58 NSDHL SUN3 FOXO4 RABEP2 SC5D TRMT10B EIPR1 KLHL15 TMED5 IDH3G LIN7C SPOPL BCAT2 SNX27 YES1 GPATCH2L VEGFB KATNA1 MTF1 GABRR1 ZNF786
OAZ2 CHRNA7 TMEM150C SLC35B4 RTL8C UGCG ACAT1 ATP5MJ TMEM52B SAXO1 MRTFA TFE3 ZFX SOX13 PPP2R1B SCARB2 HYAL2 ATP2C2 ING1 C2orf42 ANO2 ARHGAP42 RPL35 KCNS3 MSH6
ENTPD6 ERICH3 VPS35L DCUN1D1 CARMIL2 SETD7 CD164L2 GARNL3 NAALADL1 SAT2 TRIB1 PTPRT TMUB2 ZNF503 TIMM22 SNF8 DMP1 GAS2L1 PSMB7 TCEA3 EPRS1 TMF1 PRPSAP1 WDFY3 FAM170A
OCM AMPD3 FABP5 ZNF341 TPI1 PAQR5 PCDHB1 SLC6A15 SYDE2 VSTM4 OR1M1 PPCS SGF29 TMEM139 FSHB BEX3 DYNLT3 IFT54 WDR20 PAX4 TOR1AIP1 OR5A1 TFDP2 FANCA ENPP5
VEGFD CDC16 DNAH11 GPR37 MBTPS2 RBBP4 THEM4 LRRIQ4 TPCN2 FHIP2A IFT74 SNAP29 ZNF704 AIF1 MED19 BHMT2 INTS4 TNS1 PHB1 PNLIPRP1 HACD1 PRDM5 OR10J5 SGPP1 EIF3D
REEP1 ANAPC2 ALKBH2 ISCU TUBA3E EXOC3L2 USP20 TAT DRAP1 SRARP FDPS PLCL1 PSMA8 VDAC3 BIVM FAM221A ZSWIM7 DYNC1I1 PLK3 C1orf146 MROH6 NPBWR1 SGSM3 GPR45 HEATR5A
NOX3 CYP2S1 FRMD4B ZNF667 EPS15 PARN TMEM225 PRDM10 P4HTM SLC35H1 PSENEN KLHL26 GRB14 ANGPTL2 SLC6A18 MAP1LC3B UPF3A WNT8B TBCD POLR1B PDCL3 NDUFA6 NR2C1 AGRN CRLF2
SH3BGRL HAUS2 FASTKD2 GMPS LRP11 RPP30 S1PR4 SPSB1 GML ERI1 C20orf141 INTS15 ELAVL1 CCT5 AURKAIP1 PTCRA PKD1L2 R3HCC1L SNAP91 STX19 CFAP96 ENTREP1 OS9 WFIKKN1 SKA1
TMCO1 CD164 MAVS SIGMAR1 OR13J1 IPO8 ARHGEF17 CCDC185 HOXD9 STK3 SLC35B2 SMU1 SNTA1 CSGALNACT2 RELB GLB1 BATF2 RTL3 PTPRM NCKIPSD AURKA SLC39A13 TMEM54 KRT4 HOXD10
IKBIP TRAPPC3L SLC38A4 ACYP1 LRRC47 BCKDK ABRAXAS2 NEFL FAM227A VCP VRTN CPSF2 PTCD2 RNF208 CMBL FBXO28 UROD TRAPPC4 PMM1 PLAAT5 KIF23 SMG8 GYG1 BTD ERAS
CDKN2B ADCY3 MAP3K11 CCNO RHOT1 DNAH2 ALOX5 C1orf210 TANGO6 MYOZ1 EIF5 POU4F3 DOK1 PLEKHG4 RPS28 SPRR1A NUPR2 ZDHHC22 SULT4A1 SPACA4 ZHX1 SPACA7 TMC1 NAPSA COPS5
GLT1D1 LYG2 NXPH2 ANKRD34B TUBB1 RENBP MPP4 MPP1 NDUFV2 GPRIN2 LRRC27 MRPL19 GATAD1 GFI1B SERINC3 UBE2F LEMD3 CNIH1 GTPBP8 SELENOT ARL8A LRRC8A MRPL33 LEPROT C10orf71
AGPAT3 CD80 GHR WDR72 TTF2 AARSD1 USP5 RASSF5 RIT2 SLC6A9 HIKESHI TBC1D15 ZNF251 DUS4L NR1H3 GARIN5B TMEM97 USP50 SAMD10 TBC1D14 TBC1D1 TOPBP1 BICD1 NKRF ACAD8
DDT SUCLG1 NOL7 ZFTRAF1 UFC1 TC2N SMIM12 MISO1 TMEM184B CLEC4D SGO1 SLC4A8 APCS ZNF358 APAF1 GBA1 MGARP NRG3 NSRP1 C22orf23 METTL22 MATCAP2 MICB PSMA7 VN1R4
TBXAS1 COQ7 FRG1 SFR1 INVS TAFA5 CCT3 CLINT1 PHETA2 C9orf72 TM9SF4 DBNL HYPK KDM5D DCDC1 QRSL1 MMEL1 JMJD8 TLX2 CYCS YIF1A APOBR MYC XK INCENP
FEZ1 ELOC SPATA20 PHLDB2 ZNF513 NDUFAF7 BRAT1 REX1BD ABCB8 TRMT11 DHX37 SLC25A5 TBC1D12 CLUH SMG7 CHRNB3 CPXM1 NFATC1 ATOX1 NUP133 ASB11 C4orf51 HDHD2 APC2 TRMT10A
NDUFAB1 FAM216B PTCHD1 PHKG1 FLOT2 GALC RACK1 ZC3HAV1L CLRN3 GPER1 C12orf56 SNX30 MSH3 DPM2 FMN1 CUL5 APLP1 SMIM23 ZNF879 NEURL1B STXBP1 CPLX1 YWHAH ACTC1 UBE2Q2
POU4F1 USP33 DAD1 MCRS1 MLLT11 DRAXIN ANKRD28 TYW3 ENDOD1 MTR ADPRM LMNTD2 FAM228B RIC3 F11 SLC35A5 EIF4G3

Low expression (692):
FAM20A, PCK1, GATA5, AMOTL2, RFX4, C7orf25, MRPS17, APOLD1, LRRC40, ASRGL1, VEGFA, QRFPR, CHRNA10, SAA2-SAA4, SEC22A, TRIM40, WDR83, C1QA, SVBP, DCLRE1A, ETV4, USP51, BICDL2, SUGP2, TMEM174,
ZNF648, FMOD, TRPS1, TTC13, TCF4, SLC28A1, HNRNPLL, KLF5, MUC15, SESN2, DTX3, MPP3, VMAC, NGEF, TTYH1, BCL9, INTS14, ARX, GLOD4, ICOS, RTBDN, PIK3R6, POP4, C1QC, MCOLN3,
IL31RA, SLC7A11, C11orf68, KCNIP3, IFRD1, KCNH5, BCAR3, SMARCD1, RPL37, RNASE4, VPS45, MPV17L2, THBD, WIPI1, ACSS1, EDNRB, OLFML3, TNPO1, SLC17A9, VSIR, SOX14, MSR1, ST8SIA2, LPP, HEY2,
TMC8, TMEM263, JMJD6, PCNX4, SIGLECL1, ZNF426, CD68, KCNJ9, SMARCAD1, COMMD7, CDH15, ZMAT1, MYO3A, NUP107, METAP2, SNX24, WNT10A, LCN2, EMILIN1, ASPN, CDC42SE1, OPN4, UNC45A, PRR3, SQOR,
CD300A, RSPH4A, PGLS, MFAP5, NUP88, PCDHGA10, PLA2G2F, CILK1, PROM2, LONRF3, DTX4, CLPB, HTRA4, ST14, SAMD8, LTBP4, PDE6A, PCDHGB5, KCNK16, MMRN1, SND1, FAM81A, KCNJ4, ERLIN2, ABCA9,
SNX18, VAMP7, CSTF3, CNFN, UVRAG, SLC46A3, EYA3, KIF2B, SIX6, SIKE1, CENPT, WHR1, GPSM1, MYT1L, WASF2, NCKAP1L, OR13C8, TM4SF1, INPP1, HES5, PPP1R16B, DCAF12L2, H2BW2, RNFT1, CA12,
S100A8, ANKRD45, CCDC57, POFUT3, FGFBP1, PLEC, CHRND, JPH2, RASD2, TJP2, DUSP29, METTL25B, ZSWIM8, TREM2, MOXD1, UACA, MEGF10, SLC22A14, SYT6, NT5E, CLK4, PLCG1, NMD3, SH3RF2, CABP5,
HMGN1, UBE2I, SDHAF2, DSC3, DCLK1, EXOC3L4, RNF8, WWTR1, AMN1, ARHGAP1, SEC61A1, FZD7, IL36R, CPED1, HOXA3, SPTBN1, TRAM1L1, LUC7L3, MAD2L2, CHRNG, PTPN21, PCED1B, TACC3, PRDM16, SASH1,
EPB41L2, ARHGAP29, VWA3B, PDZD11, KCNF1, EGFR, FAM133B, LAMC1, EYA1, NEURL3, ESAM, AGBL5, DOCK2, ZDHHC6, IL2RA, THOC2, CDT1, ZNF777, DEPDC1, PLAGL1, BAZ1B, TMEM232, CIC, HACL1, DNAI4,
AREG, NTN1, KIRREL1, FBXO4, KY, IGFALS, SUMO2, HHIPL2, MAFF, CNNM4, IGFBP7, PCED1A, ZBTB34, CYP20A1, ART1, CCDC59, DNAJC28, RPL21, FAM161B, LINGO3, UQCC4, UTP11, SLC6A1, PPP1R17, POGK,
MRC1, ZMYM1, TTC23L, RAB17, LOC646862, SYS1, SAPCD2, IFT57, SLC52A2, TBPL1, PLTP, KCNK18, HMBS, HP, GRIN2B, CDK5R1, ID3, PRMT2IP, CTXN1, ITGAV, EPYC, LTBP1, C5orf52, SLITRK5, HMG20A,
POLE, NCK1, FTH1, BLNK, KALRN, KCTD11, CYP7B1, SLC17A7, LSM11, ELL, VRK2, TNFRSF1A, NFIX, WBP11, CLIC3, GPR162, TAF3, STX3, SLC14A2, FAAP20, MAN2C1, NXPH3, C9orf152, TDRD6, ARNT,
ARHGEF18, ATN1, AGPAT1, ENG, SERTAD3, INPPL1, PHC1, LAMC2, SIGLEC1, ARSI, FBXL8, ZNF43, SYNE1, CDK7, STAT5B, SLC27A1, PTPRZ1, LRRD1, P2RY6, THEM5, SSUH2, APH1B, PER2, CBFA2T3, GNB4,
VOPP1, PKDREJ, OR11L1, CELF2, USP2, LIPN, TET3, MFGE8, ZNF416, CASQ2, CAPG, ZC3H12A, CPT1B, DDX39B, PCDHB4, DOK2, FHIP1B, TSPAN15, DCHS1, COL1A2, DYNLT1, SH3D19, CYP2C8, FGFR4, CIITA,
CD37, COL18A1, SOX2, CCL24, RNASE13, ANO1, PTBP1, ZDHHC7, SEPTIN1, FGF3, NME6, CTU1, ASPSCR1, KDM3A, TNRC18, COPG1, ELMO2, RNF133, COL1A1, FN1, HSF1, TRIL, CENPE, IFIT1B, CNTN3,
PITX2, ADGRF5, MAK, SPATA2L, SOBP, MYADML2, S1PR3, MERTK, MON1B, CCNK, E2F7, ABHD13, KRT79, NUDT2, NOTO, STXBP5, SFRP5, ACR, TMEM245, LHPP, PPT2, NHEJ1, MED25, BTG2, PDLIM4,
THBS4, ALDH3A2, NDFIP1, NPR2, NR1I2, MRC2, PTGES3L, RBM45, CD47, MED16, ZMYND10, ARHGAP31, PNISR, IFITM3, GNPDA2, SNX15, TBC1D10A, ALPL, CD2, GDPD2, SMTNL1, EIF4B, BBIP1, ELF1, TAS2R13,
AGER, PLK2, SPON1, SVEP1, DOCK3, RHOBTB3, BMPR1A, CCNB3, TARBP2, FAM32A, HVCN1, CLDN5, PCDHGA8, MIF4GD, CTPS2, DHRS11, SPATA46, FCMR, ITIH4, ZC3H10, NRM, RRS1, POU2F2, CWF19L2, GTF2A1L,
LYRM2, AKR1C4, LENEP, ACOT2, TCF3, PODNL1, BSX, KDM5B, PWWP3B, PPDPF, NAGPA, MFSD1, PHKA1, SNX13, H2AZ2, MTERF4, CD200R1L, NCOA1, C11orf65, MTARC2, XPA, RNF114, TAS2R14, DCTN5, SH3PXD2B,
COL4A1, PTHLH, RFC5, LURAP1, SLC60A1, EMSY, APOH, SOWAHD, LAMA5, API5, DLG1, S100A1, HTRA3, KLF4, ERRFI1, PDXP, EFCAB6, SET, MFNG, AXIN2, MEDAG, CYB561, DLGAP5, SLC46A1, NHLH2,
BAHCC1, RLN3, CDIN1, PABIR1, FRAT2, RNF141, HIPK1, TMEM222, NUSAP1, INHA, AMZ2, CHST7, GIMAP6, FOXD1, CTNNA1, SKA2, FOXP3, CDC42BPA, HR, EPOR, MID1IP1, ZWILCH, TMEM167B, MAP3K1, MEGF6,
YY1, PLEKHA5, EEF2KMT, PCDHGA9, LFNG, BHLHA9, KDELR1, TMEM132A, CCNT2, SPTBN4, WNK4, DDA1, GJD3, ELP6, IFIT1, MRPL53, RBP3, MTCL1, DDX18, MORN4, C7, PTK2, MACC1, CERT1, CRHR2,
IGFBP4, RHOT2, GPR151, ARHGAP23, PITPNM2, PPP4R3B, TEX38, FLNC, DISC1, ZNF717, PCDHGA12, UGGT2, CSPG4, MPRIP, PTN, HOATZ, EHBP1, TIA1, GALR3, CARNMT1, RPL22, CBFA2T2, NUP214, HNRNPDL, CNTN5,
FAM219B, SLC15A1, RASL12, MEF2D, TRIM47, RSL1D1, ROM1, XRCC1, ZP1, INSIG2, PIRT, HOXC12, SLC23A1, COX17, C8G, TRIM60, NNAT, AGXT, GPBP1, DMRTC2, CYBA, WFS1, U2AF2, GJC1, TMEM100,
SCAMP2, SLC19A3, EDEM2, SLC3A1, MCUR1, PSD2, ZNF91, MXD4, ABCC4, CDK5R2, PLXNB2, PABPN1L, SYK, FOSB, NCKAP5, DTNB, INTS13, DCPS, PTPRA, UNC13B, FGD3, MYCL, WNT3A, MICAL1, SPATA25,
EXPH5, PSAP, TMEM98, GDF6, KAT14, IMPDH1, NAA35, RAI14, C1orf54, B2M, UBTD2, RBM8A, MOCS3, PLEKHG5, CRYZ, ATP2B1, CFAP141, MCM7, ARHGAP4, FRMPD2, CDX1, NPL, GRIA2, PCDH20, USP6NL,
CTNNB1, GPD2, RGS13, TRIM17, SCN5A, TIMMDC1, TEX13A, PDX1, CAVIN3, RREB1, SIGLEC10, CD44, AP4E1, ATXN1, CD38, CCNG1, TSPAN14, EEF1D, H2AJ, P3H3, HSF5, CALHM5, MYLIP, BPTF, SERPINB9,
CDH5, SSTR4, BCCIP, POLK, KRTCAP3, HNRNPH3, MAN2A1, PKD2, PDLIM1, PTDSS2, PLA2G3, PRPF19, NSG2, SCARF2, KLHL6, CDHR2, TRPA1

Gene list: intermediate stratum of r7BI
